Organism: Homo sapiens
Source: miEAA, miRTarBase mature

microRNAs (39):
hsa-miR-421, hsa-miR-3688-3p, hsa-miR-324-5p, hsa-miR-140-3p, hsa-miR-1229-3p, hsa-miR-505-5p, hsa-miR-877-5p, hsa-miR-4534, hsa-miR-3934-5p, hsa-miR-4789-3p, hsa-miR-552-3p, hsa-miR-4643, hsa-miR-484, hsa-miR-1272, hsa-miR-6504-3p, hsa-miR-320a-3p, hsa-miR-1322, hsa-miR-6124, hsa-miR-744-5p, hsa-miR-10b-5p, hsa-miR-877-3p, hsa-miR-569, hsa-miR-615-3p, hsa-miR-8082, hsa-let-7e-5p,
hsa-miR-466, hsa-miR-193b-3p, hsa-let-7b-5p, hsa-miR-107, hsa-miR-182-5p, hsa-miR-30a-5p, hsa-miR-196a-5p, hsa-miR-296-3p, hsa-miR-7151-3p, hsa-miR-2053, hsa-miR-3134, hsa-miR-652-3p, hsa-miR-760, hsa-miR-3148

microRNA set: TUBA1B
